GASTROESOPHAGEAL REFLUX DISEASE
Homo sapiens, Enrichr library GWAS Catalog 2025

Set type: genes mapped to variants associated with a trait
Resource: https://www.ebi.ac.uk/gwas

Genes (73):
ATXN2, EIF2B2, SUOX, MAD1L1, ADARB1, FOXP2, CNGA4, BRAP, APOB, BTN3A3, BLTP3A, TMEM59L, SDK1, HLA-B, MLN, DPYD, NEGR1, MRM2, YLPM1, SNRK, ERBB4, RAB5B, CSMD1, NAV3, OLIG2,
PGPEP1, PDE4B, ELFN1, CA10, BTN1A1, ANO10, UNC79, HMGN4, HIVEP2, STK24, PTPRT, SLC39A8, LSM4, HAPLN1, MAML3, REX1BD, KLHL26, DCC, FARP1, NCAM1, TAFA5, CCKBR, CELF4, PDE1C, COX8C,
PCDH9, RBM6, SORCS3, TSKU, NRIP1, CRTC1, SLCO3A1, CDK2, PROX2, FOXP1, SH2B3, MON1A, LYG1, MICA, GRM8, ADAMTS17, NEBL, BTN2A1, AFF3, KNDC1, CRTC3, RERG, VCAN
